# TAOK1 (TAO kinase 1)

Organism: Homo sapiens
Source: KEA3, HIPPIE library
Content: binding partners from HIPPIE

Interacting proteins (23):
ATM, BUB1, BUB1B, C8orf33, CDC20, CSNK1E, DYNC1I1, GEMIN7, MAP2K3, MAP2K6, MAP3K7, MARK1, MARK2, NTRK1, OCIAD2, SNW1, SRBD1, STK25, STK26, STK4, TAOK2, TAOK3, WT1
